regulation of bone development
Gallus gallus, Gene Ontology annotations

Any process that modulates the frequency, rate or extent of bone development.

Identifier: GO:1903010
Parent terms: is a regulation of multicellular organismal development
Regulates: regulates bone development
Child terms with annotated genes: regulation of chondrocyte differentiation involved in endochondral bone morphogenesis (2); negative regulation of bone development (2); positive regulation of bone development (1)
Aspect: biological process
Evidence codes: IEA electronic annotation

Genes annotated directly (1):
- TNN (tenascin N): involved in, IEA

Further genes annotated to more specific terms (5):
- IHH (indian hedgehog)
- PTHLH (parathyroid hormone like hormone)
- BGLAP (bone gamma-carboxyglutamate protein)
- SOX9 (SRY-box 9)
- TAPT1 (transmembrane anterior posterior transformation 1)
